# increased susceptibility to age related obesity

Organism: Mus musculus
Source: Mouse Genome Informatics, Mammalian Phenotype annotations of single-gene genotypes

increased probability of excessive weight gain that is progressive with age

Genes whose perturbation gives this phenotype (27):
- Ank2 (ankyrin 2, brain): Ank2<tm2.1Bnt>/Ank2<tm2.1Bnt> PMID:26168218; Ank2<tm3.1Bnt>/Ank2<tm3.1Bnt> PMID:26168218; Ank2<tm3.1Bnt>/Ank2<+> PMID:26168218
- Bbs4 (Bardet-Biedl syndrome 4): Bbs4<Gt1Nk>/Bbs4<Gt1Nk> PMID:16794820
- Bdnf (brain derived neurotrophic factor): Bdnf<tm1Par>/Bdnf<+> PMID:10611369
- C2cd5 (C2 calcium-dependent domain containing 5): C2cd5<Gt(IST12020E4)Tigm>/C2cd5<Gt(IST12020E4)Tigm> PMID:29378832
- Cspg4 (chondroitin sulfate proteoglycan 4): Cspg4<tm1Wbst>/Cspg4<tm1Wbst> PMID:22295099
- Fdx2 (ferredoxin 2): Fdx2<em1(IMPC)Rbrc>/Fdx2<em1(IMPC)Rbrc> PMID:39732391; Fdx2<em1(IMPC)Rbrc>/Fdx2<+> PMID:39732391
- Ghrhr (growth hormone releasing hormone receptor): Ghrhr<lit>/Ghrhr<lit> PMID:1270792
- Hcrt (hypocretin): Hcrt<tm1Ywa>/Hcrt<tm1Ywa> PMID:16626839; Hcrt<tm1Ywa>/Hcrt<+> PMID:16626839
- Htr2c (5-hydroxytryptamine (serotonin) receptor 2C): Htr2c<tm1Jul>/Y PMID:9771748
- Il18 (interleukin 18): Il18<tm1Aki>/Il18<tm1Aki> PMID:17578927
- Il1r1 (interleukin 1 receptor, type I): Il1r1<tm1Imx>/Il1r1<tm1Imx> PMID:16644674
- Ldah (lipid droplet associated hydrolase): Ldah<tm1Mrtn>/Ldah<tm1Mrtn>
- Lepr (leptin receptor): Lepr<tm3.1Yli>/Lepr<+> PMID:20086094; Lepr<tm3.1Yli>/Lepr<tm3.1Yli> PMID:20086094
- Mecp2 (methyl CpG binding protein 2): Mecp2<tm1.1Jae>/Mecp2<+> PMID:11242118
- Nhlh2 (nescient helix loop helix 2): Nhlh2<tm1Irk>/Nhlh2<tm1Irk> PMID:12419415; Nhlh2<tm1Thbr>/Nhlh2<tm1Thbr> PMID:15470499; Nhlh2<tm1Irk>/Nhlh2<+> PMID:12419415
- Npbwr1 (neuropeptides B/W receptor 1): Npbwr1<tm1Rck>/Npbwr1<tm1Rck> PMID:12925742
- Npy6r (neuropeptide Y receptor Y6): Npy6r<tm1Hhzg>/Npy6r<tm1Hhzg> PMID:24411939
- Ntrk2 (neurotrophic tyrosine kinase, receptor, type 2): Ntrk2<tm1Mini>/Ntrk2<+> PMID:24619096
- Prkag2 (protein kinase, AMP-activated, gamma 2 non-catalytic subunit): Prkag2<tm1.1Geno>/Prkag2<tm1.1Geno> PMID:27133129
- Prox1 (prospero homeobox 1): Prox1<tm1Gco>/Prox1<+> PMID:16170315
- Pyy (peptide YY): Pyy<tm1(cre)Hhzg>/Pyy<tm1(cre)Hhzg> PMID:16680491
- Sqstm1 (sequestosome 1): Sqstm1<tm1Keta>/Sqstm1<tm1Keta> PMID:18083104
- Sst (somatostatin): Sst<tm1Low>/Sst<tm1Low> PMID:11413165
- Tub (TUB bipartite transcription factor): Tub<tm1Rok>/Tub<tm1Rok> PMID:10629044
- Ubb (ubiquitin B): Ubb<tm1Rrk>/Ubb<tm1Rrk> PMID:18299572
- Wrn (Werner syndrome RecQ like helicase): Wrn<tm1Led>/Wrn<tm1Led> PMID:16330174
- Zeb1 (zinc finger E-box binding homeobox 1): Zeb1<Tw>/Zeb1<+> PMID:13539273; Zeb1<Tw>/Zeb1<+> PMID:10669096

Identifier: MP:0003212
Synonyms: decreased resistance to age related obesity
Parent terms: is a increased susceptibility to weight gain
